Compounds and their targets, Probes & Drugs
Organism: Homo sapiens
Each line gives the genes, then the name.

CNR1 (biochemical pActivity 7.92; cellular pActivity 8.48) -> PD090841
CNR1 (biochemical pActivity 8.02); CNR2 (biochemical pActivity 8.02); SLC6A3 (biochemical pActivity 7.61) -> JHW 007
CNR1 (biochemical pActivity 8.05; cellular pActivity 8.11) -> PD093593
CNR1 (biochemical pActivity 8.07); CNR2 (biochemical pActivity 5.68) -> PD186970
CNR1 (biochemical pActivity 8.07); CNR2 (biochemical pActivity 8.42) -> JWH 210 7-ethylnaphthyl isomer
CNR1 (biochemical pActivity 8.07; cellular pActivity 8.33) -> PD089627
CNR1 (biochemical pActivity 8.0; cellular pActivity 8.3) -> PD089629
CNR1 (biochemical pActivity 8.1); CNR2 (biochemical pActivity 8.15) -> JWH-203
CNR1 (biochemical pActivity 8.1); CNR2 (biochemical pActivity 8.28) -> JWH-369
CNR1 (biochemical pActivity 8.11); CNR2 (biochemical pActivity 8.48) -> JWH-307
CNR1 (biochemical pActivity 8.13; cellular pActivity 8.1) -> PD089623
CNR1 (biochemical pActivity 8.14) -> LEVONANTRADOL
CNR1 (biochemical pActivity 8.15); FAAH (biochemical pActivity 8.52); MGLL (biochemical pActivity 6.7) -> DODECANESULFONYL FLUORIDE
CNR1 (biochemical pActivity 8.17); CNR2 (biochemical pActivity 5.96) -> Amide derivative 1
CNR1 (biochemical pActivity 8.17; cellular pActivity 5.82); CNR2 (biochemical pActivity 7.28; cellular pActivity 7.28) -> AM-411
CNR1 (biochemical pActivity 8.18); CNR2 (biochemical pActivity 8.16) -> JWH 081 7-methoxynaphthyl isomer
CNR1 (biochemical pActivity 8.24) -> ICX5600080
CNR1 (biochemical pActivity 8.24; cellular pActivity 8.05) -> PD089635
CNR1 (biochemical pActivity 8.25; cellular pActivity 8.12); CNR2 (biochemical pActivity 8.77; cellular pActivity 8.72) -> PD092138
CNR1 (biochemical pActivity 8.27); CNR2 (biochemical pActivity 8.23) -> AM-1715
CNR1 (biochemical pActivity 8.28; cellular pActivity 8.12) -> PD089637
CNR1 (biochemical pActivity 8.3) -> CB1 antagonist 4
CNR1 (biochemical pActivity 8.3); CNR2 (biochemical pActivity 9.14) -> JWH 149
CNR1 (biochemical pActivity 8.31); CNR2 (biochemical pActivity 5.44); KCNH2 (biochemical pActivity 6.42) -> PD186971
CNR1 (biochemical pActivity 8.31; cellular pActivity 8.05) -> PD089631
CNR1 (biochemical pActivity 8.34) -> CP-4497
CNR1 (biochemical pActivity 8.38; cellular pActivity 8.49) -> PD090839
CNR1 (biochemical pActivity 8.39) -> NIDA 41020
CNR1 (biochemical pActivity 8.45); CNR2 (biochemical pActivity 5.21) -> PD186993
CNR1 (biochemical pActivity 8.51); CNR2 (biochemical pActivity 9.1) -> Cannabidiolic Acid methyl ester
CNR1 (biochemical pActivity 8.52) -> PD243798
CNR1 (biochemical pActivity 8.64); CNR2 (biochemical pActivity 5.38) -> PD177997
CNR1 (biochemical pActivity 8.68; cellular pActivity 8.8) -> PD090837
CNR1 (biochemical pActivity 8.6; cellular pActivity 8.26) -> PD091365
CNR1 (biochemical pActivity 8.7) -> PD243808
CNR1 (biochemical pActivity 8.72; cellular pActivity 8.82) -> PD091207
CNR1 (biochemical pActivity 8.74; cellular pActivity 10.0) -> PD089633
CNR1 (biochemical pActivity 8.75) -> Pyrazole derivative 27
CNR1 (biochemical pActivity 8.77; cellular pActivity 8.51) -> PD091355
CNR1 (biochemical pActivity 8.8) -> THC-DMH
